Organism: Homo sapiens
Source: PTMsigDB
Category: disease-associated sites curated by PhosphoSitePlus

Proteins with sites that go up (3):
- MAP3K5 (mitogen-activated protein kinase kinase kinase 5): S83 up; PMID 30205811
- SIRT1 (sirtuin 1): S172 up; PMID 28533219
- ACLY (ATP citrate lyase): K546-ac up; K540-ac up; K554-ac up

Proteins with sites that go down (1):
- INSIG1 (insulin induced gene 1): T222 down; PMID 30733434

Signature: NAFLD
